Organism: Rattus norvegicus
Source: Gene Ontology annotations
Aspect: biological process
Evidence codes: ISO sequence orthology

Genes annotated directly (3):
- Il6st (interleukin 6 cytokine family signal transducer): involved in, ISO
- Src (SRC proto-oncogene, non-receptor tyrosine kinase): involved in, ISO
- Yap1 (Yes1 associated transcriptional regulator): involved in, ISO

Genes annotated directly: acts upstream of or within, ISO (12):
C1galt1, Cdh1, Dicer1, Klf5, Mir203, Mir7-1, Mir7-2, Nkx3-2, Prdm1, Spdef, Tigar, Yipf6

Further genes annotated to more specific terms (6):
- Cdkn1a (cyclin-dependent kinase inhibitor 1A)
- Hif1a (hypoxia inducible factor 1 subunit alpha)
- Hoxa5 (homeo box A5)
- Si (sucrase-isomaltase)
- Tmigd1 (transmembrane and immunoglobulin domain containing 1)
- Tyms (thymidylate synthetase)

GO term: intestinal epithelial cell development
The process whose specific outcome is the progression of a columnar/cuboidal epithelial cell of the intestine over time, from its formation to the mature structure.
Identifier: GO:0060576
Parent terms: is a columnar/cuboidal epithelial cell development; part of intestinal epithelial cell differentiation
Child terms with annotated genes: intestinal epithelial cell maturation (6)
